# PMC6170152-elife-36330-fig2-data3.xlsx-TFAP2 Sites Per LD Gene-TABLE S4 TFAP2A

Organism: Homo sapiens
Source: Enrichr library Rummagene transcription factors
Set type: gene sets mined from supplementary tables of open-access papers
Resource: https://rummagene.com/

Genes (139):
- HILPDA (hypoxia inducible lipid droplet associated)
- MTTP (microsomal triglyceride transfer protein)
- SOAT2 (sterol O-acyltransferase 2)
- APOC4 (apolipoprotein C4)
- SPART (spartin)
- FABP4 (fatty acid binding protein 4)
- LDAH (lipid droplet associated hydrolase)
- PRPF19 (pre-mRNA processing factor 19)
- APOC3 (apolipoprotein C3)
- RAB18 (RAB18, member RAS oncogene family)
- HSD17B13 (hydroxysteroid 17-beta dehydrogenase 13)
- APOA1 (apolipoprotein A1)
- ALDH3B2 (aldehyde dehydrogenase 3 family member B2)
- SORL1 (sortilin related receptor 1)
- REPIN1 (replication initiator 1)
- HSD17B11 (hydroxysteroid 17-beta dehydrogenase 11)
- CAV1 (caveolin 1)
- GPIHBP1 (glycosylphosphatidylinositol anchored high density lipoprotein binding protein 1)
- LPCAT2 (lysophosphatidylcholine acyltransferase 2)
- PNPLA5 (patatin like domain 5, triacylglycerol lipase)
- AGT (angiotensinogen)
- TRAP1 (TNF receptor associated protein 1)
- G0S2 (G0/G1 switch 2)
- LSS (lanosterol synthase)
- DFFA (DNA fragmentation factor subunit alpha)
- APOC1 (apolipoprotein C1)
- GBF1 (golgi brefeldin A resistant guanine nucleotide exchange factor 1)
- PITPNM1 (phosphatidylinositol transfer protein membrane associated 1)
- PNPLA3 (patatin like domain 3, 1-acylglycerol-3-phosphate O-acyltransferase)
- STAB1 (stabilin 1)
- ACSL3 (acyl-CoA synthetase long chain family member 3)
- AGTR1 (angiotensin II receptor type 1)
- LSR (lipolysis stimulated lipoprotein receptor)
- COLEC12 (collectin subfamily member 12)
- PCYOX1 (prenylcysteine oxidase 1)
- PPIA (peptidylprolyl isomerase A)
- ANXA2 (annexin A2)
- PNPLA2 (patatin like domain 2, triacylglycerol lipase)
- APOE (apolipoprotein E)
- DGAT1 (diacylglycerol O-acyltransferase 1)
- TBC1D20 (TBC1 domain family member 20)
- PLIN5 (perilipin 5)
- CD36 (CD36 molecule (CD36 blood group))
- SOAT1 (sterol O-acyltransferase 1)
- PLA2G2A (phospholipase A2 group IIA)
- FITM2 (fat storage inducing transmembrane protein 2)
- RAB3GAP1 (RAB3 GTPase activating protein catalytic subunit 1)
- ATG2B (autophagy related 2B)
- PPID (peptidylprolyl isomerase D)
- FAF2 (Fas associated factor family member 2)
- RSAD2 (radical S-adenosyl methionine domain containing 2)
- SCARF1 (scavenger receptor class F member 1)
- MPO (myeloperoxidase)
- CYB5R3 (cytochrome b5 reductase 3)
- SELENOS (selenoprotein S)
- PLIN4 (perilipin 4)
- STAB2 (stabilin 2)
- NSDHL (NAD(P) dependent 3-beta-hydroxysteroid dehydrogenase NSDHL)
- ANKRA2 (ankyrin repeat family A member 2)
- LIPE (lipase E, hormone sensitive type)
- HPR (haptoglobin-related protein)
- SAA4 (serum amyloid A4, constitutive)
- APOH (apolipoprotein H)
- PLIN3 (perilipin 3)
- LMLN (leishmanolysin like peptidase)
- PLTP (phospholipid transfer protein)
- LDLR (low density lipoprotein receptor)
- LIPC (lipase C, hepatic type)
- HDLBP (high density lipoprotein binding protein)
- PON1 (paraoxonase 1)
- CLU (clusterin)
- VCP (valosin containing protein)
- ABCA5 (ATP binding cassette subfamily A member 5)
- APOA4 (apolipoprotein A4)
- APOL2 (apolipoprotein L2)
- APOA2 (apolipoprotein A2)
- IRAK1 (interleukin 1 receptor associated kinase 1)
- APOM (apolipoprotein M)
- ANXA2P2 (annexin A2 pseudogene 2)
- STARD13 (StAR related lipid transfer domain containing 13)
- RAP1B (RAP1B, member of RAS oncogene family)
- SAA2 (serum amyloid A2)
- RAB5C (RAB5C, member RAS oncogene family)
- SIGMAR1 (sigma receptor chaperone 1)
- PLA2G7 (phospholipase A2 group VII)
- LCAT (lecithin-cholesterol acyltransferase)
- VLDLR (very low density lipoprotein receptor)
- ATG2A (autophagy related 2A)
- ABHD4 (abhydrolase domain containing 4, N-acyl phospholipase B)
- LRP8 (LDL receptor related protein 8)
- ARF1 (ARF GTPase 1)
- APOBR (apolipoprotein B receptor)
- ABCA7 (ATP binding cassette subfamily A member 7)
- CDH13 (cadherin 13)
- PLIN2 (perilipin 2)
- ALOX15 (arachidonate 15-lipoxygenase)
- CRP (C-reactive protein)
- RAP1BL (RAP1B like (pseudogene))
- SCCPDH (saccharopine dehydrogenase (putative))
- DDHD2 (DDHD domain containing 2)
- SPAST (spastin)
- APOA5 (apolipoprotein A5)
- PNPLA1 (patatin like domain 1, omega-hydroxyceramide transacylase)
- MSR1 (macrophage scavenger receptor 1)
- TRAF6 (TNF receptor associated factor 6)
- ABHD5 (abhydrolase domain containing 5, lysophosphatidic acid acyltransferase)
- RAB7A (RAB7A, member RAS oncogene family)
- HP (haptoglobin)
- CKAP4 (cytoskeleton associated protein 4)
- ABCA1 (ATP binding cassette subfamily A member 1)
- LIPG (lipase G, endothelial type)
- DGAT2 (diacylglycerol O-acyltransferase 2)
- APOL1 (apolipoprotein L1)
- ACSL4 (acyl-CoA synthetase long chain family member 4)
- CIDEA (cell death inducing DFFA like effector a)
- BSCL2 (BSCL2 lipid droplet biogenesis associated, seipin)
- PCSK9 (proprotein convertase subtilisin/kexin type 9)
- GIMAP7 (GTPase, IMAP family member 7)
- ABCG1 (ATP binding cassette subfamily G member 1)
- APOO (apolipoprotein O)
- PLIN1 (perilipin 1)
- AIFM2 (AIF family member 2, ferroptosis suppressor)
- NR1H2 (nuclear receptor subfamily 1 group H member 2)
- PTGFRN (prostaglandin F2 receptor inhibitor)
- CIDEC (cell death inducing DFFA like effector c)
- GAPDH (glyceraldehyde-3-phosphate dehydrogenase)
- LPCAT1 (lysophosphatidylcholine acyltransferase 1)
- EHD1 (EH domain containing 1)
- LPL (lipoprotein lipase)
- CIDEB (cell death inducing DFFA like effector b)
- THBS1 (thrombospondin 1)
- SAA1 (serum amyloid A1)
- APOB (apolipoprotein B)
- SCARB1 (scavenger receptor class B member 1)
- PLAGL2 (PLAG1 like zinc finger 2)
- MAPT (microtubule associated protein tau)
- BCAP31 (B cell receptor associated protein 31)
- FITM1 (fat storage inducing transmembrane protein 1)
- APOF (apolipoprotein F)

Study: PMC6170152
